# trypsinogen activation

Organism: Macaca mulatta
Source: Gene Ontology annotations
Aspect: biological process
Evidence codes: IEA electronic annotation

The proteolytic processing of trypsinogen to the active form, trypsin.

Genes annotated directly (1):
- CUZD1 (CUB and zona pellucida like domains 1): involved in, IEA

Identifier: GO:0032023
Synonyms: cleavage of trypsinogen to trypsin
Parent terms: is a zymogen activation
